Gene set: Ravn virus - Ravn, Kenya, 1987 glycoprotein (gene: GP)
Species: Homo sapiens
Database: Enrichr library Virus-Host PPI P-HIPSTer 2020
Set type: human proteins that interact, or are predicted to interact, with a virus or viral protein
Resource: http://phipster.org/

Genes (94):
- APC (APC regulator of Wnt signaling pathway)
- APOA4 (apolipoprotein A4)
- APP (amyloid beta precursor protein)
- ARHGAP17 (Rho GTPase activating protein 17)
- ARHGAP42 (Rho GTPase activating protein 42)
- ARHGEF38 (Rho guanine nucleotide exchange factor 38)
- ARHGEF4 (Rho guanine nucleotide exchange factor 4)
- ATM (ATM serine/threonine kinase)
- BAG1 (BAG cochaperone 1)
- BAG3 (BAG cochaperone 3)
- BAIAP2 (BAR/IMD domain containing adaptor protein 2)
- BIN1 (bridging integrator 1)
- BRCA1 (BRCA1 DNA repair associated)
- CD8A (CD8 subunit alpha)
- CDK2 (cyclin dependent kinase 2)
- CIBAR2 (CBY1 interacting BAR domain containing 2)
- CLTC (clathrin heavy chain)
- CTNNB1 (catenin beta 1)
- CUL1 (cullin 1)
- CUL3 (cullin 3)
- CUL4B (cullin 4B)
- DNAJA1 (DnaJ heat shock protein family (Hsp40) member A1)
- ELAVL1 (ELAV like RNA binding protein 1)
- ESR1 (estrogen receptor 1)
- FCHSD1 (FCH and double SH3 domains 1)
- FER (FER tyrosine kinase)
- GABRB1 (gamma-aminobutyric acid type A receptor subunit beta1)
- GRB2 (growth factor receptor bound protein 2)
- HGS (hepatocyte growth factor-regulated tyrosine kinase substrate)
- HSCB (HscB mitochondrial iron-sulfur cluster cochaperone)
- HSPA5 (heat shock protein family A (Hsp70) member 5)
- HSPA8 (heat shock protein family A (Hsp70) member 8)
- IQUB (IQ motif and ubiquitin domain containing)
- KIR3DS1 (killer cell immunoglobulin like receptor, three Ig domains and short cytoplasmic tail 1)
- LILRB2 (leukocyte immunoglobulin like receptor B2)
- MACF1 (microtubule actin crosslinking factor 1)
- MSN (moesin)
- OR10H3 (olfactory receptor family 10 subfamily H member 3)
- OR4D9 (olfactory receptor family 4 subfamily D member 9)
- OR51G1 (olfactory receptor family 51 subfamily G member 1)
- OR5T1 (olfactory receptor family 5 subfamily T member 1)
- OR6S1 (olfactory receptor family 6 subfamily S member 1)
- PIK3R1 (phosphoinositide-3-kinase regulatory subunit 1)
- PIK3R2 (phosphoinositide-3-kinase regulatory subunit 2)
- PIK3R3 (phosphoinositide-3-kinase regulatory subunit 3)
- PLEC (plectin)
- PPP1R2 (protein phosphatase 1 regulatory inhibitor subunit 2)
- PPP1R2B (PPP1R2 family member B)
- PPP2CA (protein phosphatase 2 catalytic subunit alpha)
- PPP2CB (protein phosphatase 2 catalytic subunit beta)
- PRC1 (protein regulator of cytokinesis 1)
- PSMA4 (proteasome 20S subunit alpha 4)
- PSMB2 (proteasome 20S subunit beta 2)
- PSMB6 (proteasome 20S subunit beta 6)
- PSMB7 (proteasome 20S subunit beta 7)
- PSMD1 (proteasome 26S subunit, non-ATPase 1)
- PSTPIP1 (proline-serine-threonine phosphatase interacting protein 1)
- PTK2 (protein tyrosine kinase 2)
- RAC1 (Rac family small GTPase 1)
- RAD23B (RAD23 nucleotide excision repair protein B)
- RHOA (ras homolog family member A)
- SFN (stratifin)
- SIN3A (SIN3 transcription regulator family member A)
- SNX6 (sorting nexin 6)
- SPTA1 (spectrin alpha, erythrocytic 1)
- SPTAN1 (spectrin alpha, non-erythrocytic 1)
- SPTB (spectrin beta, erythrocytic)
- SPTBN1 (spectrin beta, non-erythrocytic 1)
- SPTBN5 (spectrin beta, non-erythrocytic 5)
- SRC (SRC proto-oncogene, non-receptor tyrosine kinase)
- STAT1 (signal transducer and activator of transcription 1)
- STAT3 (signal transducer and activator of transcription 3)
- STMN4 (stathmin 4)
- SUMO1 (small ubiquitin like modifier 1)
- SUMO2 (small ubiquitin like modifier 2)
- TLN1 (talin 1)
- TNNI2 (troponin I2, fast skeletal type)
- TPM1 (tropomyosin 1)
- TPM2 (tropomyosin 2)
- TPM3 (tropomyosin 3)
- TPM4 (tropomyosin 4)
- TRIM28 (tripartite motif containing 28)
- UBC (ubiquitin C)
- UBD (ubiquitin like modifier D)
- UBQLN1 (ubiquilin 1)
- UBQLN3 (ubiquilin 3)
- VARS1 (valyl-tRNA synthetase 1)
- VPS4A (vacuolar protein sorting 4 homolog A)
- YWHAB (tyrosine 3-monooxygenase/tryptophan 5-monooxygenase activation protein beta)
- YWHAE (tyrosine 3-monooxygenase/tryptophan 5-monooxygenase activation protein epsilon)
- YWHAG (tyrosine 3-monooxygenase/tryptophan 5-monooxygenase activation protein gamma)
- YWHAH (tyrosine 3-monooxygenase/tryptophan 5-monooxygenase activation protein eta)
- YWHAQ (tyrosine 3-monooxygenase/tryptophan 5-monooxygenase activation protein theta)
- YWHAZ (tyrosine 3-monooxygenase/tryptophan 5-monooxygenase activation protein zeta)
